GO term: negative regulation of blood coagulation
Species: Homo sapiens
Database: Gene Ontology annotations
Description: Any process that stops, prevents, or reduces the frequency, rate or extent of blood coagulation.
Identifier: GO:0030195
Synonyms: down regulation of blood coagulation; down-regulation of blood coagulation; downregulation of blood coagulation
Parent terms: is a regulation of blood coagulation; is a negative regulation of coagulation; is a negative regulation of wound healing; is a negative regulation of hemostasis
Regulates: negatively regulates blood coagulation
Child terms with annotated genes: negative regulation of platelet activation (17); fibrinolysis (13); positive regulation of fibrinolysis (4); negative regulation of blood coagulation, common pathway (1)
Aspect: biological process
Evidence codes: IBA biological aspect of ancestor; IC inferred by curator; IDA direct assay; IEA electronic annotation; IMP mutant phenotype; NAS non-traceable author statement; TAS traceable author statement

Genes annotated directly (14):
- ADTRP (androgen dependent TFPI regulating protein): involved in, IMP (occurs in epithelial cell) PMID:21868574
- F2 (coagulation factor II, thrombin): involved in, IDA PMID:10761923; NAS PMID:12524220
- PF4 (platelet factor 4): involved in, IDA PMID:9395524
- EDN1 (endothelin 1): involved in, TAS PMID:16820593
- TSPAN8 (tetraspanin 8): involved in, IEA
- PROC (protein C, inactivator of coagulation factors Va and VIIIa): involved in, TAS PMID:15005336; IDA PMID:25651845; IEA
- VTN (vitronectin): involved in, IDA PMID:1695900
- SERPINE1 (serpin family E member 1): involved in, IDA PMID:1695900; IBA
- KNG1 (kininogen 1): involved in, IDA PMID:11970955; IBA
- THBD (thrombomodulin): involved in, IDA PMID:10761923; NAS PMID:12524220; TAS PMID:17379830
- APOE (apolipoprotein E): involved in, IDA PMID:8995232
- TFPI (tissue factor pathway inhibitor): involved in, IDA (occurs in epithelial cell) PMID:21868574
- SERPINE2 (serpin family E member 2): involved in, IDA PMID:17379830; IC PMID:19855083; IEA
- APOH (apolipoprotein H): involved in, IDA PMID:4052628

Complexes and other annotated entities (2):
- Thrombin-Thrombomodulin complex: involved in, NAS PMID:12524220
- Active Protein C complex: involved in, IDA PMID:25651845

Further genes annotated to more specific terms (27):
KRT1, C1QTNF1, CPB2, PLG, PDGFRA, FGA, F12, SERPINF2, TMX1, ADAMTS18, FGB, GP1BA, PDGFA, SERPINB2, CEACAM1, F11, SH2B3, PRKCD, KLKB1, NOS3, PLAU, ALOX12, FGG, PLAT, CD9,
PDGFB, PRKG1
